L-glutamine binding
Drosophila melanogaster, Gene Ontology annotations

Binding to L-glutamine, 2,5-diamino-5-oxopentanoic acid.

Identifier: GO:0070406
Parent terms: is a amino acid binding; is a carboxylic acid binding; is a cation binding
Aspect: molecular function
Evidence codes: IC inferred by curator

Genes annotated directly (1):
- r (rudimentary): enables, IC
